Organism: Mus musculus
Source: Enrichr library KEGG 2019 Mouse
Set type: genes taking part in a curated pathway
Resource: https://www.kegg.jp/

Genes (37):
Hras Pparg Tfg Rxra Ncoa4 Pax8 Gadd45a Kras Bax Mapk1 Ccdc6 Ret Nras Ddb2 Tcf7 Braf Map2k2 Mapk3 Tcf7l2 Tpm3 Bak1 Gadd45g Cdh1 Map2k1 Ctnnb1
Rxrg Tcf7l1 Lef1 Ntrk1 Polk Gadd45b Myc Trp53 Ccnd1 Rxrb Cdkn1a Tpr

Gene set: Thyroid cancer
